Thyroid cancer childhood
Homo sapiens, Enrichr library Rare Diseases GeneRIF ARCHS4 Predictions

Set type: genes associated with a disease
Resource: https://www.ncbi.nlm.nih.gov/gene/about-generif

Genes (200):
AAK1 ADAMTS5 ADM2 AFAP1L2 AFF1 AFF4 AHNAK AJM1 AKAP13 AKT2 ANGPTL1 AP000769.1 ARHGAP29 ARHGEF12 ARID5B ATF6 ATL3 ATOH8 ATP13A4 ATR B3GNT9 BIRC6 BLTP1 BOD1L1 C16orf89
CDC42BPA CDH16 CEP350 CLIP1 CLMP CLOCK COL9A3 CREB3L2 CRIM1 CRYBG3 CTD-2062F14.2 CTD-2182N23.1 CYP26B1 DDR2 DENND4C DGKI DIO1 DIO2 DLG1 DMKN DMPK DMXL1 DNAJC13 DOCK5 DOCK9
DST E4F1 ECM2 EFEMP2 ELK4 EPG5 ERBIN EVC EXOSC6 FAM114A1 FAM167A FEM1A FHL1 FKBP9 FNDC1 FNIP1 FOXE1 FYCO1 GALNT18 GGCX GOLGB1 GPX3 GSTO2 HAND2 HAPSTR1
HECTD1 HECTD4 HEG1 HERC1 HERC4 IBA57 IL6ST IMPG2 INPP5J ISLR ISM1 ITGA9 ITPRIPL2 IYD KANK2 KCNIP3 KCNJ15 KCNJ16 KCNQ1 KDELR3 KIF13A KMT2C KRT7 LNPEP LONP2
LPCAT2 MACF1 MATN2 MBNL2 MED13 MED13L MFN1 MGA MXRA7 MXRA8 MYCBP2 NALF2 NFAT5 NFIC NR1D2 NTN3 OGDHL OR6L2P PARM1 PARVA PATJ PAX8 PCNX1 PCYOX1 PDE8B
PDS5A PHOX2A PKHD1L1 PLA2R1 PLCG2 PLPP3 PTPN14 PTPRM RAB11FIP3 RANBP2 RAP1GAP RAPGEF3 RAPH1 RBMS3 REV3L RGS5 RICTOR RNF169 RRBP1 SAMD4A SASH1 SEL1L SETD7 SIK2 SLC25A29
SLC26A4 SLC26A7 SLC27A1 SLC5A3 SLC5A5 SLC5A8 SLIT3 SLK SLMAP SMG1 SMG1P1 SMOC2 SNTA1 SNTB2 SNX13 SPG11 SPTBN1 SRGAP1 SYNE2 SYT12 TAF1 TBX3 TEAD1 TEX2 TG
TMEM245 TMT1A TNS2 TOM1L2 TPO TRIM41 TRIP12 TSHR TTL UACA UBR3 USP24 USP34 USP53 UTRN VPS13B VPS13C VPS13D VSTM4 WDFY3 WDR72 ZBTB20 ZBTB4 ZC3H11A ZHX3
